Relations of Homo sapiens ATP6V0B in MSigDB transcription factor motif sets, through Pathway Commons

ATP6V0B has its expression controlled by ARNT; MYC; MYCN; RUNX1; SP1; TCF3; YY1.